# Human papillomavirus type 41 hypothetical protein (gene: ORF E2)

Organism: Homo sapiens
Source: Enrichr library Virus-Host PPI P-HIPSTer 2020
Set type: human proteins that interact, or are predicted to interact, with a virus or viral protein
Resource: http://phipster.org/

Genes (62):
- APP (amyloid beta precursor protein)
- ARHGEF4 (Rho guanine nucleotide exchange factor 4)
- ATM (ATM serine/threonine kinase)
- B2M (beta-2-microglobulin)
- BAG3 (BAG cochaperone 3)
- BRCA1 (BRCA1 DNA repair associated)
- BRD4 (bromodomain containing 4)
- BRDT (bromodomain testis associated)
- CD8A (CD8 subunit alpha)
- CDK2 (cyclin dependent kinase 2)
- CSNK2A1 (casein kinase 2 alpha 1)
- CTNNB1 (catenin beta 1)
- DIAPH1 (diaphanous related formin 1)
- DYNLL1 (dynein light chain LC8-type 1)
- EFTUD2 (elongation factor Tu GTP binding domain containing 2)
- ELAVL1 (ELAV like RNA binding protein 1)
- EP300 (EP300 lysine acetyltransferase)
- ESR1 (estrogen receptor 1)
- EVL (Enah/Vasp-like)
- EZR (ezrin)
- FASLG (Fas ligand)
- FMNL1 (formin like 1)
- FN1 (fibronectin 1)
- GABARAP (GABA type A receptor-associated protein)
- GRB2 (growth factor receptor bound protein 2)
- GSK3B (glycogen synthase kinase 3 beta)
- HNRNPA0 (heterogeneous nuclear ribonucleoprotein A0)
- HNRNPA1 (heterogeneous nuclear ribonucleoprotein A1)
- HNRNPA2B1 (heterogeneous nuclear ribonucleoprotein A2/B1)
- HNRNPA3 (heterogeneous nuclear ribonucleoprotein A3)
- HNRNPM (heterogeneous nuclear ribonucleoprotein M)
- HNRNPR (heterogeneous nuclear ribonucleoprotein R)
- HSP90AA1 (heat shock protein 90 alpha family class A member 1)
- LILRB1 (leukocyte immunoglobulin like receptor B1)
- LRRK2 (leucine rich repeat kinase 2)
- MEX3C (mex-3 RNA binding family member C)
- MSN (moesin)
- NTRK1 (neurotrophic receptor tyrosine kinase 1)
- NUCLEOLIN (nucleolin multifunctional protein)
- PFAS (phosphoribosylformylglycinamidine synthase)
- RB1 (RB transcriptional corepressor 1)
- RBL1 (RB transcriptional corepressor like 1)
- RBL2 (RB transcriptional corepressor like 2)
- RBM4 (RNA binding motif protein 4)
- SFPQ (splicing factor proline and glutamine rich)
- SRC (SRC proto-oncogene, non-receptor tyrosine kinase)
- SRPK2 (SRSF protein kinase 2)
- SRSF1 (serine and arginine rich splicing factor 1)
- SRSF3 (serine and arginine rich splicing factor 3)
- STAT1 (signal transducer and activator of transcription 1)
- STAT3 (signal transducer and activator of transcription 3)
- SYVN1 (synoviolin 1)
- TARS1 (threonyl-tRNA synthetase 1)
- TIAL1 (TIA1 cytotoxic granule associated RNA binding protein like 1)
- TP53 (tumor protein p53)
- TRIM28 (tripartite motif containing 28)
- TTN (titin)
- U2AF2 (U2 small nuclear RNA auxiliary factor 2)
- UBD (ubiquitin like modifier D)
- VARS1 (valyl-tRNA synthetase 1)
- VCAM1 (vascular cell adhesion molecule 1)
- WASF1 (WASP family member 1)
